Organism: Saccharomyces cerevisiae S288C
Source: Alliance of Genome Resources disease annotations
Evidence codes: IEA electronic annotation

Associated genes (3):
- RAV1 (Rav1p): implicated via orthology, IEA based on DMXL2 (Hsa)
- SOD2 (superoxide dismutase SOD2): implicated via orthology, IEA based on SOD2 (Hsa)
- RKI1 (ribose-5-phosphate isomerase RKI1): implicated via orthology, IEA based on RPIA (Hsa)

Further genes annotated to more specific terms (12):
ELP3, HTS1, RFC1, IKI3, CCT5, NDC1, LCB1, CCH1, LCB2, CCT7, CCT4, POX1

Disease: polyneuropathy
A peripheral system disease that is characterized by damage affecting peripheral nerves (peripheral neuropathy) in roughly the same areas on both sides of the body, featuring weakness, numbness, pins-and-needles, and burning pain.
Identifier: DOID:1389
Synonyms: acquired polyneuropathies; acquired polyneuropathy; Familial Polyneuropathies; Familial Polyneuropathy; inherited polyneuropathy; motor polyneuropathies
Parent terms: is a peripheral nervous system disease
Child terms with annotated genes: hereditary sensory and autonomic neuropathy (8); neurodevelopmental disorder with achalasia, polyneuropathy, and alacrima (1); sensory peripheral neuropathy (3); demyelinating polyneuropathy (1)
